Bardet-Biedl syndrome 22
Xenopus laevis, Alliance of Genome Resources disease annotations

A Bardet-Biedl syndrome that is retinitis pigmentosa, obesity, polydactyly, hypogonadism, and intellectual disability has material basis in compound heterozygous or homozygous mutation in the IFT74 gene on chromosome 9p21.

Identifier: DOID:0081011
Synonyms: BBS22
Parent terms: is a Bardet-Biedl syndrome
Evidence codes: IEA electronic annotation

Associated genes (2):
- ift74.L (intraflagellar transport 74 L homeolog): implicated via orthology, IEA based on IFT74 (Hsa)
- ift74.S (intraflagellar transport 74 S homeolog): implicated via orthology, IEA based on IFT74 (Hsa)
